# COPII vesicle coat

Organism: Sus scrofa
Source: Gene Ontology annotations
Aspect: cellular component
Evidence codes: IBA biological aspect of ancestor; IEA electronic annotation; ISS sequence or structural similarity

One of two multimeric complexes that forms a membrane vesicle coat. COPII is best characterized in S. cerevisiae, where the subunits are called Sar1p, Sec13p, Sec31p, Sec23p, and Sec24p. Vesicles with COPII coats are found associated with endoplasmic reticulum (ER) membranes at steady state.

Genes annotated directly (7):
- A0A8W4F9H1: part of, IEA
- CIDEB (cell death inducing DFFA like effector b): part of, IEA
- KLHL12 (kelch like family member 12): part of, IEA
- SAR1A (secretion associated Ras related GTPase 1A): is active in, ISS | part of, IBA; IEA
- SAR1B (secretion associated Ras related GTPase 1B): is active in, ISS; IEA | part of, IBA
- SEC13 (SEC13 homolog, nuclear pore and COPII coat complex component): part of, IBA
- SEC31A (SEC31 homolog A, COPII coat complex component): part of, IBA; IEA

Genes annotated directly: part of, IEA; IBA (6):
SEC23A SEC23B SEC24A SEC24B SEC24C SEC24D

Identifier: GO:0030127
Parent terms: is a vesicle coat; part of ER to Golgi transport vesicle membrane
